Phenotype: Triangular shaped middle phalanx of the 5th finger
Species: Homo sapiens
Database: Human Phenotype Ontology gene annotations
Description: Triangular shaped middle phalanx of the 5th (little) finger. A triangular or so called delta shaped phalanx is a typical result after a bracket epiphysis of the affected phalanx.
Identifier: HP:0009182
Synonyms: Triangular shaped middle little finger bone; Triangular shaped middle pinkie finger bone; Triangular shaped middle pinky finger bone
Parent terms: is a Abnormality of the middle phalanx of the 5th finger; is a Triangular shaped phalanges of the 5th finger; is a Triangular shaped middle phalanges of the hand

Genes with this phenotype in their diseases (3):
- GDF5 (growth differentiation factor 5): brachydactyly type A2 (OMIM:112600)
- BMP2 (bone morphogenetic protein 2): brachydactyly type A2 (OMIM:112600)
- BMPR1B (bone morphogenetic protein receptor type 1B): brachydactyly type A2 (OMIM:112600)
